Gene list: PMC9633745-mmc2.xlsx-Table S1-Down-regulated In Muse-MSCs
Species: Homo sapiens
Database: Enrichr library Rummagene signatures
Study: PMC9633745
Set type: gene sets mined from supplementary tables of open-access papers
Resource: https://rummagene.com/

Labelled down (913):
A4GALT, AAMDC, ABCA6, ABCA8, ABCA9, ABHD14A, ABHD14B, ABI3BP, ABLIM1, ACAN, ACE, ACSS3, ACTA2, ADCK2, ADD3, ADGRL2, ADM, AEBP1, AFAP1, AGA, AHCY, AHNAK, AHNAK2, AHR, AK3,
AK4, AK4P3, AK5, AKR1A1, AKR1C1, AKR1C2, AKR1C3, AKR1C4, AKR7A2, AKR7A3, AKR7L, AKTIP, ALCAM, ALDH1A3, ALDH1L2, ALDH7A1, ALKBH7, AMOTL1, AMOTL2, ANG, ANGPT1, ANK1, ANK3, ANKRD12, ANKRD29,
ANKRD35, ANTXR2, ANXA1, ANXA2, ANXA2P2, AP1S2, APLP2, APOE, APOL1, APOL2, APOL3, APOL4, APOL6, ARHGAP21, ARHGAP29, ARL2, ARL2BP, ARL6IP5, ARMCX3, ASAP2, ASNS, ASS1, ATL1, ATL3, ATP11C,
ATP5PO, ATP6AP2, ATRAID, AVPI1, B2M, B4GALT4, BACE2, BAD, BDKRB2, BDNF, BEX4, BLVRB, BMPER, BNC2, BNIP3L, BORCS7, BST1, BST2, BTG1, BZW1, C1GALT1, C1R, C1S, CACNA2D1, CALD1,
CALM3, CAMK1, CAMK2N1, CAMLG, CAP2, CAPG, CARD10, CARHSP1, CARS1, CAV1, CAV2, CBR3, CCBE1, CCDC107, CCDC50, CCDC80, CCDC85B, CCN1, CCN2, CCN5, CCN6, CCND1, CCNDBP1, CCNI, CCPG1,
CCS, CD151, CD248, CD4, CD47, CD63, CD68, CD74, CD81, CD9, CDA, CDC42EP2, CDC42EP5, CDKN2A, CDKN2D, CDO1, CEBPD, CEP126, CEP170, CEP57, CERCAM, CFAP410, CFD, CFH, CHAC1,
CHI3L1, CHIC2, CHID1, CHMP2A, CHMP2B, CHPT1, CHRDL1, CILK1, CIRBP, CITED2, CKAP2, CKS1B, CLDN11, CLEC11A, CLEC3B, CLIC4, CLIP1, CMKLR2, CNN1, CNPY4, CNRIP1, CNTLN, CNTNAP3, CNTNAP3B, CNTNAP3C,
COL12A1, COL14A1, COL22A1, COL3A1, COLEC12, COPS7A, COPZ2, COX7A1, COXFA4L2, CPED1, CPNE3, CPQ, CRABP2, CRAT, CREBRF, CRHBP, CRIM1, CRYBG1, CRYL1, CSRP1, CST3, CST6, CTBS, CTNNAL1, CTNNBIP1,
CTSA, CTSB, CTSC, CTSD, CTSF, CTSK, CTSL, CTSV, CTSZ, CXCL1, CXCL12, CXCL2, CXCL3, CXCL5, CXCL6, CYB561, CYB5A, CYB5R3, CYBA, CYBRD1, CYGB, CYP1B1, DAB2, DBP, DCLK1,
DCN, DCTN2, DDAH1, DDAH2, DDIT3, DDIT4, DDR2, DECR1, DEK, DENND10, DENND10P1, DEPP1, DERA, DESI2, DHRS3, DHRS4, DHRS4L1, DHRS4L2, DIAPH3, DKK1, DKK3, DNAJC1, DNAJC4, DNASE1L1, DOK5,
DPP7, DPYSL2, DRAP1, DSEL, DUSP1, DYNC1LI2, DYNC2I2, EBF1, EBF2, ECI2, ECM1, ECM2, EEF1A1, EEF1A1P5, EFEMP1, EFEMP2, EIF3E, ELN, EMP1, EMP2, ENC1, ENG, EPAS1, EPB41L2, EPG5,
EPHA4, EPHA5, EPRS1, EPS8, ERCC6, ERGIC3, ERP29, ESM1, EVI5, EXT1, EXTL2, F2R, FAM107B, FAM110B, FAM111A, FAM114A1, FAM20A, FAM229B, FAM3C, FAM43A, FAM50A, FARP1, FBLN1, FBLN2, FBLN5,
FBLN7, FBN1, FBXO17, FCGRT, FEZ1, FEZ2, FGD4, FGF5, FHIP2A, FHL1, FHL2, FJX1, FKBP14, FKBP7, FKBP8, FLNB, FLOT1, FN3KRP, FNDC4, FOS, FST, FSTL1, FUCA1, FXYD1, FYN,
GAA, GALK1, GALM, GALNT1, GALNT5, GAMT, GAS6, GASK1B, GBE1, GBP1, GBP2, GBP3, GCC2, GDF5, GET1, GFRA1, GFUS, GGT5, GINM1, GLT8D1, GLT8D2, GMDS, GNG12, GOLM1, GOLM2,
GPNMB, GPRC5A, GPX4, GPX8, GRAMD2B, GRHPR, GRN, GSDMD, GSN, GSTK1, GULP1, GXYLT2, GYG1, GYPC, HAGH, HCFC1R1, HEBP1, HEG1, HEPH, HEXA, HGF, HHIP, HIF1A, HILPDA, HIPK3,
HLA-DMA, HLA-DRA, HLA-DRB1, HLA-DRB3, HLA-DRB4, HLA-DRB5, HLTF, HMGB2, HMGCL, HNMT, HOXA10, HOXA5, HS3ST1, HSCB, HSD17B11, HSPB6, HSPG2, HYI, ICAM2, IDH2, IFI27, IFI27L1, IFI27L2, IFIT3, IFITM2,
IFITM3, IFT20, IGFBP1, IGFBP2, IGFBP3, IGFBP4, IGFBP6, IGFBP7, IL11RA, IL1R1, IL6ST, ILK, ING4, IPO5, IRF1, ISG15, ITGA7, ITGBL1, ITM2B, ITM2C, JADE1, JAK2, JCAD, JDP2, JUN,
KAZALD1, KAZN, KCNK15, KCNK2, KCTD12, KCTD16, KDELR3, KIAA1217, KLF4, KLF9, KLHDC2, KRCC1, KRT14, KRT16, KRT18, KRT19, KRT7, KRTAP1-1, KRTAP1-3, KRTAP1-4, KRTAP1-5, LAMA4, LAMC1, LAMP2, LAPTM4A,
LAYN, LDAF1, LDHA, LDOC1, LEPR, LEPROT, LGALS3, LGALS3BP, LGMN, LHFPL6, LMAN1, LMBRD1, LMF1, LMO2, LOX, LOXL1, LOXL2, LPAR1, LPCAT4, LPIN2, LRP1, LRPAP1, LRRN4CL, LTBP1, LTBP2,
LUM, LXN, LY6E, LY96, MAF, MAFF, MAGED2, MAGEH1, MAN2A1, MAP1LC3A, MAPK3, MARCKS, MCEE, MCRIP1, MCUB, MDK, MEDAG, MEOX2, MEST, METRNL, MFAP5, MFGE8, MGLL, MGP, MGST3,
MICOS10-NBL1, MINDY2, MKI67, MNDA, MNS1, MOK, MORC4, MOXD1, MPG, MPST, MRGPRF, MRPS6, MT-ATP6, MT-CYB, MT-ND5, MT-ND6, MTHFD2, MTRFR, MTURN, MTUS1, MYCBP2, MYH10, MYL12A, MYL12B, MYL9,
NAAA, NAGK, NAGLU, NAPEPLD, NBL1, NCAM2, NCEH1, NCKAP5, NCOA7, NECTIN3, NEFM, NEK7, NEXN, NFIA, NFIB, NFIX, NFKBIZ, NIBAN1, NLRP1, NMRK1, NMT2, NNMT, NPAS1, NPDC1, NQO2,
NR4A2, NT5DC1, NT5E, NTAN1, NTM, NTN4, NTRK2, NUCB1, NUCB2, NUCKS1, NUPR1, OAT, ODF2L, OLFM2, OLFML1, OLFML3, OPTN, OS9, OSBPL1A, OSMR, OSR1, OSR2, OXR1, P2RY6, P4HA1,
PALMD, PAMR1, PAPSS1, PAPSS2, PARP14, PARP9, PCBD1, PCDH9, PCGF5, PCMTD1, PCOLCE, PCOLCE2, PCYOX1, PDCD4, PDE1C, PDE5A, PDGFRA, PDIA5, PDK2, PDLIM1, PDLIM2, PEAK1, PEAR1, PFN2, PGM1,
PHF19, PHGDH, PHKB, PHPT1, PIGK, PIGT, PINK1, PKIG, PKN1, PLA2R1, PLAAT3, PLAC9, PLAT, PLD3, PLEKHF1, PLIN3, PLPP3, PLSCR1, PLSCR4, PLTP, PMAIP1, PMF1, PMF1-BGLAP, PMM1, PMP22,
PMVK, PNMA2, PNRC1, PODN, POSTN, PPARG, PPIC, PPL, PPP1R14A, PRAF2, PRCP, PRDX4, PRDX5, PRELP, PRICKLE1, PRNP, PROS1, PRR16, PRSS23, PRUNE2, PSAP, PSAT1, PSD3, PSIP1, PSMB8,
PSMB9, PTGER4, PTGFR, PTGIS, PTN, PTP4A2, PTTG1IP, PTX3, PXK, PYCARD, PYCR1, PYGL, PYHIN1, QSOX1, RAB29, RACK1, RALGPS2, RALY, RAMP1, RARRES1, RASSF1, RASSF8, RB1CC1, RBM3, RBMS3,
RBP4, RBPMS, RCAN2, RCN1, RCN3, RDH14, REXO2, RFLNA, RFNG, RGMB, RGS4, RIMS1, RNF141, RNH1, ROCK1, ROCK2, ROGDI, RPA2, RPL13A, RPL3, RPN2, RPS11, RPS20, RPS6KA2, RRAS,
RRAS2, RTL8A, RTL8B, RTL8C, RTN4, RUNX1T1, S100B, SAMD9L, SAP30, SBSN, SCCPDH, SCPEP1, SCRG1, SCUBE3, SDCBP, SDCCAG8, SEC63, SELENBP1, SELENOP, SEMA3A, SEMA3C, SERPINB1, SERPINB2, SERPINB6, SERPINF1,
SERPING1, SERTAD2, SERTAD4, SESN3, SESTD1, SFR1, SFRP1, SFRP4, SGCE, SGMS2, SH2D4A, SH3BGRL, SH3D19, SH3RF3, SHFL, SIX2, SLC12A6, SLC14A1, SLC16A4, SLC16A7, SLC25A36, SLC25A4, SLC38A1, SLC43A3, SLC66A3,
SLFN5, SLIT2, SLIT3, SMAD3, SMAP1, SMARCA1, SMC2, SMIM10L1, SMURF2, SNED1, SNTB1, SNTB2, SNX2, SNX6, SOBP, SOCS3, SOD3, SORBS3, SOX9, SP100, SPATC1L, SPOCK1, SPRY1, SPSB3, SPTBN1,
SPTLC3, SQOR, SRGN, SSB, SSBP2, SSPN, SSR4, ST3GAL5, ST8SIA1, STARD13, STAT1, STAT3, STC2, STEAP1, STEAP1B, STEAP4, STING1, STMN1, STN1, STX7, SUMF1, SVEP1, SVIL, SVIP, SYNC,
SYNE1, SYNE3, SYNGR1, TAGLN, TAP1, TBC1D2, TCEA3, TCEAL7, TCF7L1, TCTN1, TEX264, TFG, TFPI, TGFBR2, TGFBR3, TGIF1, THBS1, THBS2, THBS3, THSD4, THY1, TIMP1, TIMP2, TLCD5, TM4SF1,
TMED3, TMEM106B, TMEM106C, TMEM120A, TMEM14B, TMEM14C, TMEM14DP, TMEM14EP, TMEM171, TMEM200A, TMEM230, TMEM243, TMEM45A, TMEM47, TMEM50A, TMEM59, TMEM91, TMEM98, TMSB4X, TMTC1, TNFAIP3, TNFAIP8, TNFRSF11B, TNFRSF1A, TNFSF12,
TNFSF12-TNFSF13, TNXA, TNXB, TOP2A, TP53I11, TP53I13, TPM2, TRIB3, TRIM47, TRIM56, TRIM8, TRIOBP, TRNP1, TSLP, TSPAN4, TSPO, TST, TTC3, TUBA1A, TUBA1B, TXNIP, TYMS, UACA, UBE2L6, UGCG,
UGGT2, UPF3A, UTRN, VAMP5, VAT1, VCAM1, VCAN, VEGFB, VEPH1, VGLL3, VIM, VKORC1, VPS28, VSIR, WDFY1, WHR1, WIPI1, WIPI2, XAF1, XBP1, YIF1A, YIF1B, YIPF2, YIPF3, YPEL3,
YPEL5, ZBTB20, ZCCHC17, ZCCHC24, ZCRB1, ZEB2, ZFHX3, ZFHX4, ZFP36, ZFP36L2, ZMAT3, ZNF292, ZNF503
